Set: PYRILAMINE
Species: Homo sapiens
Database: Harmonizome dataset DGIdb Drug Targets 2026
Link: https://dgidb.org/results?searchType=drug&searchTerms=PYRILAMINE
Set type: drug
Association: protein-drug associations by data aggregation and curation
Measurement: association by data aggregation

Genes (7):
HRH1, CYP2C9, CYP2C19, CYP1A2, KCNH2, CYP3A4, CYP2D6
